plasma membrane of growing cell tip
Candidozyma auris, Gene Ontology annotations

Any plasma membrane part that is part of a growing cell tip.

Identifier: GO:1902929
Synonyms: growing cell tip plasma membrane part; plasma membrane part of growing cell end; plasma membrane part of growing cell tip
Parent terms: is a plasma membrane of cell tip; part of growing cell tip
Aspect: cellular component
Evidence codes: IEA electronic annotation

Genes annotated directly (1):
- B9J08_003471: located in, IEA
